Disease: rosacea
Species: Mus musculus
Database: Alliance of Genome Resources disease annotations
Description: A cutaneous disorder primarily of convexities of the central part of the FACE, such as FOREHEAD; CHEEK; NOSE; and CHIN. It is characterized by FLUSHING; ERYTHEMA; EDEMA; RHINOPHYMA; papules; and ocular symptoms. It may occur at any age but typically after age 30. There are various subtypes of rosacea: erythematotelangiectatic, papulopustular, phymatous, and ocular (National Rosacea Society's Expert Committee on the Classification and Staging of Rosacea, J Am Acad Dermatol 2002; 46:584-7).
Identifier: DOID:8881
Synonyms: acne erythematosa; Acne Rosacea; acne roscea; Erythematotelangiectatic Rosacea; Granulomatous Rosacea; Ocular Rosacea
Parent terms: is a skin disease
Evidence codes: IEA electronic annotation

Associated genes (2):
- Trpv3 (transient receptor potential cation channel, subfamily V, member 3): marker via orthology, IEA based on TRPV3 (Hsa)
- Mmp9 (matrix metallopeptidase 9): marker via orthology, IEA based on MMP9 (Hsa)
